Phenotype: abnormal orbitofrontal cortex morphology
Species: Mus musculus
Database: Mouse Genome Informatics, Mammalian Phenotype annotations of single-gene genotypes
Description: any structural anomaly of the region of the cerebral cortex covering the basal surface of the frontal lobes; this region normally controls emotion and decision making
Identifier: MP:0004170
Parent terms: is a abnormal cerebral cortex morphology; is a abnormal frontal lobe morphology; is a abnormal limbic system morphology

Genes whose perturbation gives this phenotype (1):
- Mecp2 (methyl CpG binding protein 2): Mecp2<tm1Vnar>/Y PMID:20163734; Mecp2<tm1.1Vnar>/Mecp2<tm1.1Vnar>
